# negative regulation of cAMP/PKA signal transduction

Organism: Candida albicans SC5314
Source: Gene Ontology annotations
Aspect: biological process
Evidence codes: IBA biological aspect of ancestor; IMP mutant phenotype

Any process that stops, prevents or reduces the frequency, rate or extent of cAMP/PKA signal transduction.

Genes annotated directly (2):
- PDE2 (3',5'-cyclic-nucleotide phosphodiesterase): involved in, IBA
- PDE1 (3',5'-cyclic-nucleotide phosphodiesterase PDE1): acts upstream of or within, IMP PMID:20558315

Identifier: GO:0141162
Synonyms: negative regulation of cAMP/PKA signaling
Parent terms: is a regulation of cAMP/PKA signal transduction; is a negative regulation of intracellular signal transduction
Regulates: negatively regulates cAMP/PKA signal transduction
